# corpuscles of Stannius

Organism: Danio rerio
Source: FishEnrichr library Anatomy GeneRIF Predicted zscore
Set type: genes predicted for the term from their co-expression with genes already linked to it

Genes (20):
- pth4 (parathyroid hormone 4)
- slc26a6l1 (solute carrier family 26 member 6, like 1)
- tgfb1a (transforming growth factor, beta 1a)
- rxfp1 (relaxin family peptide receptor 1)
- csrp1a (cysteine and glycine rich protein 1a)
- pax2a (paired box 2a)
- mef2cb (myocyte enhancer factor 2cb)
- scube1 (signal peptide, CUB domain, EGF-like 1)
- tmsb4x (thymosin beta 4 X-linked)
- lmx1bb (LIM homeobox transcription factor 1, beta b)
- gdnfa (glial cell derived neurotrophic factor a)
- vgll4a (vestigial-like family member 4a)
- tbx22 (T-box transcription factor 22)
- mul2 (mitochondrial E3 ubiquitin protein ligase 2)
- edn1 (endothelin 1)
- cxcl12a (C-X-C motif chemokine ligand 12a)
- ren (renin)
- ascl1a (achaete-scute family bHLH transcription factor 1a)
- draxina (dorsal inhibitory axon guidance protein a)
- fgf5 (fibroblast growth factor 5)
